Organism: Mus musculus (genes given as human orthologs)
Source: Harmonizome dataset MPO Gene-Phenotype Associations
Set type: phenotype
Association: gene-phenotype associations from phenotyping studies of knockout mice
Measurement: association by various assays depending on phenotype

Genes (10):
- ABCC6 (ATP binding cassette subfamily C member 6)
- ANKH (ANKH inorganic pyrophosphate transport regulator)
- ENPP1 (ectonucleotide pyrophosphatase/phosphodiesterase 1)
- FAM20A (FAM20A golgi associated secretory pathway pseudokinase)
- FBN1 (fibrillin 1)
- GALNT3 (polypeptide N-acetylgalactosaminyltransferase 3)
- KL (klotho)
- LMNA (lamin A/C)
- MGP (matrix Gla protein)
- TNFRSF11B (TNF receptor superfamily member 11b)

Set: calcified artery
Link: http://www.informatics.jax.org/searches/Phat.cgi?id=MP:0006133
